# FAUC213

Organism: Homo sapiens
Source: Probes & Drugs

Targets (5):
- DRD1 (dopamine receptor D1): biochemical pActivity 5.26
- DRD2 (dopamine receptor D2): biochemical pActivity 5.47; cellular pActivity 5.34
- DRD3 (dopamine receptor D3): biochemical pActivity 5.28; cellular pActivity 5.6
- DRD4 (dopamine receptor D4): partial agonist, antagonist; biochemical pActivity 8.62; cellular pActivity 8.41
- HTR2A (5-hydroxytryptamine receptor 2A): biochemical pActivity 6.05
